paramesonephric duct development
Mus musculus, Gene Ontology annotations

The process whose specific outcome is the progression of the paramesonephric duct over time, from its formation to the mature structure. Mullerian ducts (or paramesonephric ducts) are paired ducts of the embryo that run down the lateral sides of the urogenital ridge and terminate at the mullerian eminence in the primitive urogenital sinus. In the female, they will develop to form the fallopian tubes, uterus, cervix, and the upper portion of the vagina; in the male, they are lost. These ducts are made of tissue of mesodermal origin.

Identifier: GO:0061205
Synonyms: Mullerian duct development
Parent terms: is a developmental process involved in reproduction; is a tube development; is a animal gross anatomical part developmental process
Aspect: biological process
Evidence codes: IEA electronic annotation; IMP mutant phenotype; ISO sequence orthology; ISS sequence or structural similarity

Genes annotated directly (5):
- Greb1l (growth regulation by estrogen in breast cancer-like): acts upstream of or within, IMP PMID:29100091
- Lhx1 (LIM homeobox protein 1): involved in, IMP PMID:14695376
- Pax2 (paired box 2): involved in, IMP PMID:14695376
- Stra6 (stimulated by retinoic acid gene 6): involved in, ISO
- Wnt4 (WNT family member 4): acts upstream of or within, IMP (results in development of Mullerian tubercle) PMID:19830824 | involved in, IMP PMID:14695376; ISS; IEA; ISO
